adult olfactory receptor neuron Or88a
Drosophila melanogaster, Alliance of Genome Resources curated wild-type expression

Adult olfactory receptor neuron (ORN) that expresses Or88a (Benton et al., 2025). Its dendrite transduces signals from antennal trichoid sensillum at4 (Couto et al., 2005; Grabe et al., 2016). It responds to a pheromone secreted by males and females (van der Goes et al., 2007). It innervates the antennal lobe glomerulus VA1d bilaterally, fasciculating with the antennal lobe commissure (Kaur et al., 2019). It develops from an Naa precursor (Benton et al., 2025). There are approximately 40-50 on each side (Benton et al., 2025).

Identifier: FBbt:00067057
Synonyms: adult ORN Or88a; odorant receptor neuron Or88a; odorant receptor neuron VA1d; ORN (Or88a); ORN at4C; ORN at4X
Parent terms: is a antennal olfactory receptor neuron of trichoid sensillum; is a bilateral antennal lobe receptor neuron; is a adult pheromone-sensing neuron

Genes expressed here (12):
- dpr8 (defective proboscis extension response 8): (adult stage, in situ reporter) PMID:30102700
- DIP-eta (Dpr-interacting protein eta): (adult stage, in situ reporter) PMID:30102700
- DIP-theta (Dpr-interacting protein theta): (adult stage, in situ reporter) PMID:30102700
- DIP-delta (Dpr-interacting protein delta): (adult stage, in situ reporter) PMID:30102700
- Or88a (Odorant receptor 88a): (pharate adult stage P10, in situ reporter) PMID:16571743; (pharate adult stage P13, in situ reporter) PMID:16571743; 18 more
- dpr3 (defective proboscis extension response 3): (adult stage, in situ reporter) PMID:30102700
- Ten-m (Tenascin major): (adult stage, in situ reporter) PMID:22425994
- dpr10 (defective proboscis extension response 10): (adult stage, in situ reporter) PMID:30102700
- dpr2 (defective proboscis extension response 2): (adult stage, in situ reporter) PMID:30102700
- dpr11 (defective proboscis extension response 11): (adult stage, in situ reporter) PMID:30102700
- dpr9 (defective proboscis extension response 9): (adult stage, in situ reporter) PMID:30102700
- dpr5 (defective proboscis extension response 5): (adult stage, in situ reporter) PMID:30102700
